Organism: Homo sapiens
Source: ChEA3 tissue library, prostate
Content: genes co-expressed with the factor in samples of this tissue

Co-expressed genes (300):
CDKN2A, PLAAT1, LHB, SHISA7, HORMAD2, B4GALNT1, ZNF280A, CDH24, CCNJL, CTBP2P6, CT83, UCHL1, CTBP2P4, ADD2, G6PD, BARHL2, IGFBPL1, TPGS2, SHC1, CYCSP6, LY6K, C1QL1, LHX1, KIRREL2, PHF19,
HNRNPUL1, RP1-186E20.1, LMO1, PNMA2, FRMD5, SLC25A21, SEMA4B, AKR1E2, GRAMD1B, SLC6A6, TMX1, MSLNL, NKX2-1, TOR4A, GKN1, TRNP1, DNM1, ABHD15, MTCL1, RP11-535M15.2, MGAT5B, MELTF, SNX6, TRIM16L, MYO3A,
CARD19, CDC25B, POM121L2, AHNAK2, OSMR, TCF3, SMOX, KCNQ3, SH3KBP1, LRFN4, KIRREL1, NKX2-4, CHRNB1, PLEKHG4, TOX2, COCH, PRTFDC1, ACTN4, SBK3, MFF, CRKL, CTSA, CSF1, CRIM1, ERF,
SLC16A13, DYNC2I2, ANKRD33B, CBR1, AXL, SDC4, ANKRD9, ATP10A, PKM, SRXN1, KRT18P41, C11orf86, SLC7A5, BTG4, FZD2, MYBL1, BCL9L, RP11-100G15.7, SLC39A1, CCDC63, AGPAT2, KCNK15, PKN3, NCEH1, NNMT,
PTTG1IP, RPL31P11, RP11-88I21.1, RPSAP71, PRDM13, SHKBP1, TTC7A, AGRN, RUSC2, AIFM2, HOXB9, LY6E, HTATIP2, KLRF1, MGAT4B, PFN1, CTD-2105E13.6, HMGA1P5, KRT3, ANKS6, RHOF, PDE4A, MAPK7, MST1R, CFL2,
DONSON, FAM24B, LAPTM4B, RAB34, H2AC10P, RAI14, LMNB2, NRM, PYGL, CTB-60B18.23, NKX2-8, RGS19, TKT, MED15, MLNR, USP44, TMEFF1, AIFM3, LAMA5, GLS, CH17-8C20.5, SCRN1, LLGL1, TPM3, TXNRD1,
PSMA6, DPY19L1, CABYR, UHRF1, C19orf33, SLC4A2, S1PR5, DPP9, TAP2, MARCHF4, SGCE, ARL14EPL, EDIL3, CDC37P1, ATP13A5, FMNL1, KCNJ5-AS1, KIFC3, EFHD2, MTSS2, RP3-407E4.2, RP11-295K3.1, FBXO2, SFTA3, VAT1,
NFE2, PLPPR3, BRDT, MYEOV, NAGS, PIP5K1A, CDRT15P14, GTF3C5, CIZ1, PARP2, CTSD, STX10, KRT32, DCAF15, SLX1A, NXN, PCDHB6, MBIP, LAMA1, RP3-407E4.4, IFITM10, C20orf141, TFDP1, MCM5, HPCAL1,
NELFB, ARPC1B, PALM2AKAP2, APBB2, RNF212, PCDHA6, KIF23, CARM1, EPDR1, TEX36, PLCD3, NQO1, GALNT2, DMKN, MAFG, LRRC20, QNG1, POPDC3, MSH2, UBASH3B, AC009237.16, BCAN, DAB2IP, CORO6, NPC1,
LASP1, FOXE1, ABCG4, TRIM32, GRN, FXYD7, IFI27L1, TNFRSF1A, MEIS3P1, CDCA7, RP11-435I10.3, GNA12, OSBPL3, MAPKAP1, FBXO17, CH507-236L23.2, CH507-338C24.2, NUDT5, RMI2, DMAC2, RP11-187C18.4, FHOD1, OSGIN1, AKR1B1, AJUBA,
ARRB2, ADORA1, FOXD1, CAVIN1, HEG1, ALDH3B1, AMOTL2, VAC14, SLFN13, PSMD5, SLC9A3, DBNDD2, RNF114, INAFM1, HEATR5A, CTD-2135J3.4, PITX3, PPP1R26, EIF6, FLII, RP11-736N17.9, CH17-262O2.1, TGM2, TAL2, MCIDAS,
PLIN3, TNFAIP1, PEDS1-UBE2V1, CHADL, LIPI, TMEM151A, IL27RA, RP11-40F6.1, TMEM132A, SLC9A5, PDE4DIPP1, PEPD, SCPEP1, CERCAM, CTDNEP1, RNF26, LMO3, INPP5E, TUBB6, SIRPA, ANKRD2, SHISAL1, YY1, LINC01556, PTCHD3P3

Transcription factor: DLX4 (distal-less homeobox 4)
